# increased cellular dihydrosphingosine-1-phosphate level

Organism: Schizosaccharomyces pombe
Source: PomBase single-locus phenotype annotations

A cell phenotype observed in the vegetative growth phase of the life cycle in which the amount of  dihydrosphingosine-1-phosphate (DHS-1P) measured in a cell is higher than normal.

Genes whose perturbation gives this phenotype (1):
- lac1 (sphingosine N-acyltransferase Lac1): lac1delta (deletion, Substance quantification) PMID:35008733

Identifier: FYPO:0007916
Synonyms: increased cellular level of DHS-1P
Parent terms: is a increased level of substance in cell during vegetative growth
